Organism: Homo sapiens
Source: GenCC gene-disease validity submissions

Genes (6):
- POMT1 (protein O-mannosyltransferase 1): supportive (autosomal recessive, Orphanet) PMID:21397493
- POMK (protein O-mannose kinase): supportive (autosomal recessive, Orphanet) PMID:24925318
- GMPPB (GDP-mannose pyrophosphorylase B): supportive (autosomal recessive, Orphanet) PMID:21397493 PMID:23768512
- FKRP (fukutin related protein): supportive (autosomal recessive, Orphanet) PMID:21397493
- POMGNT1 (protein O-linked mannose N-acetylglucosaminyltransferase 1 (beta 1,2-)): supportive (autosomal recessive, Orphanet) PMID:21397493
- POMT2 (protein O-mannosyltransferase 2): supportive (autosomal recessive, Orphanet) PMID:21397493

Disease: congenital muscular dystrophy with cerebellar involvement
Identifier: MONDO:0018277
